microRNA set: GO0051480 cytosolic calcium ion homeostasis
Species: Homo sapiens
Database: miEAA, miRWalk GO mature

microRNAs (21):
hsa-miR-199a-5p, hsa-let-7c-5p, hsa-miR-16-5p, hsa-miR-7-5p, hsa-miR-877-3p, hsa-miR-92a-3p, hsa-miR-25-3p, hsa-miR-124-3p, hsa-let-7b-5p, hsa-miR-34b-5p, hsa-miR-335-5p, hsa-miR-615-3p, hsa-miR-34c-5p, hsa-miR-103a-3p, hsa-miR-17-5p, hsa-miR-26b-5p, hsa-miR-9-5p, hsa-miR-1-3p, hsa-miR-192-5p, hsa-miR-215-5p, hsa-miR-152-3p
